Organism: Danio rerio
Source: Gene Ontology annotations
Aspect: cellular component
Evidence codes: IBA biological aspect of ancestor

Genes annotated directly (3):
- tlr4al: part of, IBA
- tlr4ba: part of, IBA
- tlr4bb: part of, IBA

GO term: lipopolysaccharide receptor complex
A multiprotein complex that consists of at least three proteins, CD14, TLR4, and MD-2, each of which is glycosylated and which functions as a lipopolysaccharide (LPS) receptor that primes the innate immune response against bacterial pathogens.
Identifier: GO:0046696
Synonyms: LPS receptor complex
Parent terms: is a signaling receptor complex; is a membrane protein complex
